Structure: eye (part 2 of 6)
Species: Danio rerio
Database: Alliance of Genome Resources curated wild-type expression
Description: Cavitated compound organ that consists of the neural retina, lens, cornea and iris and is the sensory apparatus of the visual system.
Identifier: ZFA:0000107
Synonyms: eyes
Parent terms: is a anatomical entity; is a cavitated compound organ; part of head; part of visual system
Child terms with annotated genes: corneal primordium (3); optic furrow (43); sclera (1); anterior segment eye (697); posterior segment eye (2293); ventral canal eye (1)
Aspect: zebrafish anatomy
Further genes annotated only to more specific terms: 1736

Genes expressed here, continued:
- clcn5b: (Adult, RT-PCR) PMID:26327813
- clcn6: (Adult, RT-PCR) PMID:26327813
- clcn7 (Cl-/H+ antiporter 7): (Adult, RT-PCR) PMID:26327813; (Larval:Day 4, RNA in situ) PMID:30867839; 1 more
- cldn1: (Adult, RT-PCR) PMID:20553723
- cldn11b (claudin 11b): (Adult, RT-PCR) PMID:20553723
- cldn12: (Adult, RT-PCR) PMID:20553723
- cldn15la: (Adult, RT-PCR) PMID:20553723
- cldn2: (Adult, RT-PCR) PMID:20553723
- cldn3c (claudin 3c): (Adult, RT-PCR) PMID:20553723; (Hatching:Long-pec, RT-PCR) PMID:32866532; 5 more
- cldn5b: (Adult, RT-PCR) PMID:23726886
- cldn7a: (Adult, RT-PCR) PMID:23726886
- cldna: (Adult, RT-PCR) PMID:23726886; (Adult, RT-PCR) PMID:20553723
- cldnb: (Adult, RT-PCR) PMID:20553723; (Adult, RT-PCR) PMID:23726886
- cldnf: (Adult, RT-PCR) PMID:23726886; (Adult, RT-PCR) PMID:20553723
- cldni: (Adult, RT-PCR) PMID:20553723
- clic4: (Larval:Protruding-mouth, RT-PCR) PMID:40114969
- clic5b: (Pharyngula:Prim-15, RNA in situ); (Hatching:Long-pec, RNA in situ); 2 more
- clrn1: (Hatching:Long-pec, RNA in situ) PMID:24045267
- clu: (Adult, RT-PCR) PMID:21385939
- cluha: (Pharyngula:Prim-25, RNA in situ); (Pharyngula:Prim-15, RNA in situ)
- cmss1: (Pharyngula:High-pec, RNA in situ); (Pharyngula:Prim-25, RNA in situ); 2 more
- cnbpa (CCHC-type zinc finger, nucleic acid binding protein a): (Pharyngula:Prim-5, RNA in situ) PMID:23667590; (Pharyngula:Prim-25, RNA in situ); 1 more
- cndp1: (Adult, cDNA clone) PMID:16379021
- cnga3a (cyclic nucleotide gated channel subunit alpha 3a): (Adult, RT-PCR) PMID:38043833
- cnot3a (CCR4-NOT transcription complex, subunit 3a): (Adult, RT-PCR) PMID:31231471
- cnot3b: (Adult, RT-PCR) PMID:31231471
- cnrip1b: (Hatching:Long-pec, RNA in situ) PMID:28687732; (Pharyngula:Prim-5, RNA in situ) PMID:28687732
- cntn1a: (Adult, RT-PCR) PMID:15691716
- cntn1b: (Adult, RT-PCR) PMID:15691716; (Pharyngula:High-pec, RNA in situ) PMID:15691716
- coasy: (Adult, RT-PCR) PMID:27892483
- cobll1a: (Larval:Protruding-mouth, RNA in situ) PMID:38699158
- col11a1a: (Larval:Protruding-mouth, immunohistochemistry) PMID:34526111
- col11a1b (collagen, type XI, alpha 1b): (Larval:Protruding-mouth, RNA in situ) PMID:20647059
- col12a1a: (Hatching:Long-pec, RNA in situ) PMID:18983916
- col15a1b: (Pharyngula:Prim-15, RNA in situ) PMID:20549708; (Hatching:Long-pec, RNA in situ) PMID:20549708; 4 more
- col1a1a: (Hatching:Long-pec, RT-PCR) PMID:29506241; (Larval:Protruding-mouth, RNA in situ) PMID:30541770; 3 more
- col1a2: (Pharyngula:Prim-5, RT-PCR) PMID:29506241; (Larval:Protruding-mouth, RT-PCR) PMID:29506241; 1 more
- col22a1: (Hatching:Long-pec, RNA in situ) PMID:30541770; (Larval:Protruding-mouth, RNA in situ) PMID:30541770; 2 more
- col2a1a: (Hatching:Long-pec, RNA in situ) PMID:35142342; (Hatching:Long-pec, RNA in situ) PMID:14736743; 1 more
- col4a1: (Larval:Protruding-mouth, RNA in situ) PMID:40846110; (Hatching:Pec-fin, RNA in situ) PMID:31034836
- col4a2: (Hatching:Pec-fin, RNA in situ) PMID:31034836
- col4a5: (Hatching:Long-pec, RNA in situ) PMID:31034836
- col4a6: (Pharyngula:Prim-5, RNA in situ) PMID:31034836; (Hatching:Long-pec, RNA in situ) PMID:31034836
- col5a1: (Larval:Protruding-mouth, RNA in situ) PMID:20647059; (Hatching:Long-pec, RNA in situ) PMID:20647059
- col5a2b: (Larval:Protruding-mouth, RT-PCR) PMID:29506241; (Hatching:Long-pec, RT-PCR) PMID:29506241; 1 more
- col5a3a: (Hatching:Long-pec, RNA in situ) PMID:20647059
- col5a3b (collagen, type V, alpha 3b): (Hatching:Long-pec, RT-PCR) PMID:29506241; (Pharyngula:Prim-5, RT-PCR) PMID:29506241; 1 more
- col6a1: (Adult, RT-PCR) PMID:31882701
- col6a2: (Adult, RT-PCR) PMID:31882701
- col6a3: (Adult, RT-PCR) PMID:31882701
- col6a4a: (Adult, RT-PCR) PMID:31882701
- col6a4b: (Adult, RT-PCR) PMID:31882701
- col9a1b: (Pharyngula:Prim-25, RNA in situ); (Hatching:Long-pec, RNA in situ); 2 more
- comta: (Adult, RT-PCR) PMID:28844929
- comtb: (Adult, RT-PCR) PMID:28844929
- cox4i1: (Pharyngula:Prim-25, RNA in situ); (Pharyngula:Prim-15, RNA in situ)
- cox5aa: (Pharyngula:Prim-15, RNA in situ); (Pharyngula:Prim-25, RNA in situ)
- cox6a1 (cytochrome c oxidase subunit 6A1): (Pharyngula:Prim-15, RNA in situ); (Pharyngula:Prim-25, RNA in situ)
- cped1: (Adult, RT-PCR) PMID:39776615
- cpsf1: (Larval:Protruding-mouth, RNA in situ) PMID:21330472; (Larval:Day 4, RNA in situ) PMID:21330472; 4 more
- cpsf6: (Hatching:Long-pec, RNA in situ); (Pharyngula:Prim-25, RNA in situ); 1 more
- cpt1b: (Adult, RT-PCR) PMID:32720689
- crabp1a: (Adult, RT-PCR) PMID:23458901
- crabp2a: (Pharyngula:Prim-15, RNA in situ); (Pharyngula:Prim-25, RNA in situ); 3 more
- crabp2b: (Adult, RT-PCR) PMID:23458901
- crb1: (Pharyngula:Prim-15, immunohistochemistry) PMID:17092952; (Larval:Days 7-13, immunohistochemistry) PMID:17092952; 1 more
- crb2a: (Larval:Days 7-13, immunohistochemistry) PMID:17092952; (Pharyngula:Prim-15, RNA in situ) PMID:17092952; 1 more
- crb2b: (Pharyngula:Prim-15, immunohistochemistry) PMID:17092952; (Larval:Days 7-13, immunohistochemistry) PMID:17092952; 1 more
- crb3a: (Pharyngula:Prim-15, immunohistochemistry) PMID:17092952; (Larval:Days 7-13, immunohistochemistry) PMID:17092952
- crb3b: (Pharyngula:Prim-15, immunohistochemistry) PMID:17092952; (Larval:Days 7-13, immunohistochemistry) PMID:17092952
- crhb: (Adult, RT-PCR) PMID:17912740
- crim1: (Larval:Protruding-mouth, RT-PCR) PMID:40114969
- crip2: (Pharyngula:Prim-5, RNA in situ) PMID:40074973
- crx (cone-rod homeobox): (Pharyngula:Prim-15, RNA in situ); (Larval:Protruding-mouth, RNA in situ) PMID:17289917; 8 more
- cry1a: (Adult, RT-PCR) PMID:35672786; (Adult, RT-PCR) PMID:27614751
- cry1b: (Adult, RT-PCR) PMID:35672786; (Adult, RT-PCR) PMID:27614751
- cry2: (Adult, RT-PCR) PMID:35672786; (Adult, RT-PCR) PMID:27614751
- cry3a: (Adult, RT-PCR) PMID:27614751; (Adult, RT-PCR) PMID:35672786; 3 more
- cry3b: (Adult, RT-PCR) PMID:35672786; (Adult, RT-PCR) PMID:27614751
- cry4: (Adult, RT-PCR) PMID:27614751; (Adult, RT-PCR) PMID:35672786
- cry5: (Adult, RT-PCR) PMID:27614751
- cryaa: (Larval:Day 4, mass spec) PMID:29201567; (Larval:Day 4, RT-PCR) PMID:35563172; 3 more
- cryaba: (Larval:Day 4, mass spec) PMID:29201567; (Larval:Days 7-13, mass spec) PMID:29201567
- cryba1l1: (Adult, RT-PCR) PMID:40571142
- crybb2: (Adult, cDNA clone) PMID:16379021
- crybb3 (crystallin, beta B3): (Adult, cDNA clone) PMID:16379021
- crygm6: (Adult, cDNA clone) PMID:16379021
- crygs1: (Adult, cDNA clone) PMID:16379021
- crygs3: (Adult, RT-PCR) PMID:40571142
- csf1ra: (Adult, RT-PCR) PMID:34979548
- ctdsp2: (Adult, RT-PCR) PMID:22215807
- ctps1a: (Adult, RT-PCR) PMID:34129847; (Hatching:Long-pec, RNA in situ); 1 more
- ctps1b: (Adult, RT-PCR) PMID:34129847
- ctsd: (Juvenile:Days 30-44, RT-PCR) PMID:28398482; (Adult, RT-PCR) PMID:28398482
- cux1b: (Pharyngula:Prim-15, RNA in situ); (Pharyngula:Prim-25, RNA in situ)
- cux2b: (Hatching:Long-pec, RNA in situ) PMID:21937870; (Larval:Protruding-mouth, RNA in situ) PMID:21937870
- cxcl11.3: (Adult, RT-PCR) PMID:18778789
- cxcl11.4: (Adult, RT-PCR) PMID:18778789
- cxcl11.8: (Adult, RT-PCR) PMID:18778789
- cxcl14: (Adult, RT-PCR) PMID:18778789
- cxcl18a.1: (Adult, RT-PCR) PMID:18778789
- cxcl8a: (Adult, RT-PCR) PMID:19941893
- cxcr1: (Adult, RT-PCR) PMID:19941893
- cxcr2: (Adult, RT-PCR) PMID:19941893
- cxcr4b (C-X-C motif chemokine receptor 4b): (Pharyngula:Prim-25, RNA in situ) PMID:27387288
- cxxc1b: (Larval:Day 5, RT-PCR) PMID:34613771
- cyb5a: (Pharyngula:Prim-15, RNA in situ); (Hatching:Long-pec, RNA in situ); 2 more
- cybb: (Pharyngula:Prim-5, RNA in situ) PMID:26662995; (Hatching:Long-pec, RNA in situ) PMID:26662995; 1 more
- cyc1: (Pharyngula:Prim-25, RNA in situ); (Pharyngula:Prim-15, RNA in situ)
- cygb1: (Adult, RT-PCR) PMID:26721561; (Adult, RT-PCR) PMID:16199220
- cygb2: (Adult, RT-PCR) PMID:26721561; (Adult, RT-PCR) PMID:16199220
- cyld: (Adult, RT-PCR) PMID:33982884
- cyp19a1a: (Adult, RT-PCR) PMID:16458310; (Adult, RT-PCR) PMID:18590525; 1 more
- cyp19a1b: (Adult, RT-PCR) PMID:11159846; (Adult, RT-PCR) PMID:16458310; 1 more
- cyp1a: (Hatching:Long-pec, RNA in situ) PMID:28817646; (Adult, RT-PCR) PMID:17445853; 1 more
- cyp1b1 (cytochrome P450 family 1 subfamily B member 1): (Larval:Day 5, RNA in situ) PMID:18308702; (Hatching:Long-pec, RNA in situ) PMID:28817646; 9 more
- cyp1c1: (Adult, RT-PCR) PMID:17445853
- cyp1c2: (Adult, RT-PCR) PMID:17445853
- cyp1d1: (Adult, RT-PCR) PMID:19103147
- cyp26a1: (Adult, RT-PCR) PMID:25966166; (Pharyngula:Prim-15, RNA in situ) PMID:18316031
- cyp26b1: (Hatching:Long-pec, RNA in situ) PMID:15661642; (Adult, RT-PCR) PMID:25966166; 1 more
- cyp26c1: (Pharyngula:High-pec, RNA in situ) PMID:15979416; (Adult, RT-PCR) PMID:16455818; 1 more
- cyp27c1: (Adult, RT-PCR) PMID:32541022
- cyp3a65: (Larval:Day 4, RT-PCR) PMID:35563172; (Adult, RT-PCR) PMID:15922010
- cyp3c1: (Adult, RT-PCR) PMID:16414346; (Adult, RT-PCR) PMID:25073111
- cyp3c2 (cytochrome P450, family 3, subfamily c, polypeptide 2): (Adult, RT-PCR) PMID:25073111
- cyp3c3: (Adult, RT-PCR) PMID:25073111
- cyp3c4: (Adult, RT-PCR) PMID:25073111
- cyp4v2a: (Juvenile:Days 45-89, RT-PCR) PMID:35616930
- cyp4v2b: (Juvenile:Days 45-89, RT-PCR) PMID:35616930
- cyp51a1: (Adult, RT-PCR) PMID:24361620
- cyria: (Pharyngula:Prim-5, RNA in situ) PMID:27827822
- cyyr1: (Adult, RT-PCR) PMID:21281742
- dab1b: (Larval:Protruding-mouth, RNA in situ) PMID:22364494
- dachd: (Pharyngula:Prim-25, RNA in situ); (Pharyngula:Prim-15, RNA in situ)
- dact1: (Pharyngula:Prim-15, RNA in situ); (Pharyngula:High-pec, RNA in situ); 3 more
- dag1: (Larval:Day 5, immunohistochemistry) PMID:21296866
- daxx: (Adult, RT-PCR) PMID:25862973
- dbx2 (developing brain homeobox 2): (Larval:Protruding-mouth, RT-PCR) PMID:33570754; (Larval:Day 5, RT-PCR) PMID:33570754
- dclk2a: (Adult, western) PMID:17498644
- dct: (Adult, RT-PCR) PMID:19659755
- dctn1a: (Larval:Protruding-mouth, RNA in situ) PMID:18805097; (Larval:Protruding-mouth, RNA in situ) PMID:17785424
- dctpp1 (dCTP pyrophosphatase 1): (Pharyngula:Prim-15, RNA in situ); (Pharyngula:High-pec, RNA in situ); 2 more
- ddc (dopa decarboxylase): (Larval:Day 6, RT-PCR) PMID:35233929; (Adult, RT-PCR) PMID:35233929
- ddit3: (Larval:Protruding-mouth, RNA in situ) PMID:24627485
- ddit4: (Adult, RT-PCR) PMID:23300740
- ddt: (Larval:Protruding-mouth, RNA in situ) PMID:22210003; (Pharyngula:Prim-25, RNA in situ) PMID:22210003; 1 more
- ddx18: (Pharyngula:Prim-15, RNA in situ); (Pharyngula:High-pec, RNA in situ); 4 more
- ddx21: (Pharyngula:Prim-15, RNA in situ); (Pharyngula:Prim-25, RNA in situ)
- ddx39ab: (Hatching:Long-pec, RNA in situ) PMID:29636379; (Pharyngula:Prim-25, RNA in situ) PMID:29636379; 1 more
- depdc1: (Pharyngula:Prim-15, RNA in situ); (Hatching:Long-pec, RNA in situ); 2 more
- dhfr: (Juvenile:Days 30-44, RT-PCR) PMID:38324257; (Adult, RT-PCR) PMID:18056255
- dhrs12la: (Adult, RT-PCR) PMID:31702067
- dhrs3a: (Pharyngula:Prim-5, RNA in situ) PMID:21555593
- dhrs9: (Pharyngula:Prim-25, RNA in situ) PMID:15967793
- dhtkd1: (Pharyngula:Prim-25, RNA in situ); (Hatching:Long-pec, RNA in situ); 2 more
- dhx15: (Hatching:Long-pec, RNA in situ) PMID:31691804; (Larval:Protruding-mouth, RNA in situ) PMID:31691804; 1 more
- dicer1: (Adult, RT-PCR) PMID:26124959
- dio1: (Adult, RT-PCR) PMID:27580812
- dio2 (iodothyronine deiodinase 2): (Adult, RT-PCR) PMID:27580812
- dio3a: (Adult, RT-PCR) PMID:27580812
- dio3b: (Adult, RT-PCR) PMID:27580812
- dis3l2: (Pharyngula:Prim-5, RNA in situ) PMID:40500755
- disc1: (Pharyngula:Prim-5, RNA in situ) PMID:21859895
- dkk2: (Larval:Protruding-mouth, RT-PCR) PMID:29506241; (Pharyngula:Prim-5, RT-PCR) PMID:29506241; 1 more
- dlat: (Larval:Protruding-mouth, RNA in situ) PMID:19007914; (Pharyngula:Prim-5, RNA in situ) PMID:19007914; 1 more
- dlc: (Pharyngula:Prim-25, RNA in situ); (Pharyngula:Prim-5, RNA in situ) PMID:26864484; 3 more
- dld: (Pharyngula:Prim-5, RNA in situ) PMID:29276941
- dlg3: (Pharyngula:Prim-15, RNA in situ); (Pharyngula:Prim-25, RNA in situ); 2 more
- dlst: (Pharyngula:Prim-25, RNA in situ); (Pharyngula:Prim-15, RNA in situ)
- dlx2a: (Larval:Protruding-mouth, RNA in situ) PMID:18181142; (Hatching:Long-pec, RNA in situ) PMID:18181142
- dmbx1a: (Hatching:Pec-fin, RNA in situ) PMID:18327763; (Hatching:Long-pec, RNA in situ) PMID:18327763
- dnaaf5 (dynein axonemal assembly factor 5): (Pharyngula:Prim-15, RNA in situ) PMID:42029186; (Pharyngula:Prim-5, RNA in situ) PMID:42029186
- dnajc9: (Pharyngula:Prim-25, RNA in situ); (Pharyngula:Prim-15, RNA in situ)
- dnase1l1l: (Adult, RT-PCR) PMID:32061775
- dner: (Pharyngula:Prim-5, RNA in situ) PMID:23328254
- dnm1a: (Adult, RT-PCR) PMID:37031448
- dnm1l: (Juvenile:Days 45-89, mass spec) PMID:35471581
- dnm3a: (Hatching:Long-pec, RNA in situ) PMID:24643020; (Pharyngula:Prim-5, RNA in situ) PMID:24643020; 1 more
- dnmbp: (Larval:Protruding-mouth, RNA in situ) PMID:26895965
- dnmt1: (Larval:Protruding-mouth, RNA in situ) PMID:32848183; (Pharyngula:Prim-15, RNA in situ); 4 more
- dnmt3aa: (Adult, RT-PCR) PMID:22450363
- dnmt3ab: (Adult, RT-PCR) PMID:22450363
- dnmt3ba: (Adult, RT-PCR) PMID:22450363; (Pharyngula:Prim-5, RNA in situ) PMID:24123478
- dnmt3bb.1: (Pharyngula:Prim-5, RNA in situ) PMID:24123478; (Adult, RT-PCR) PMID:22450363; 1 more
- dnmt3bb.2: (Hatching:Long-pec, RNA in situ) PMID:19946145; (Larval:Protruding-mouth, RNA in situ) PMID:19946145; 2 more
- dnmt3bb.3: (Pharyngula:Prim-5, RNA in situ) PMID:24123478; (Adult, RT-PCR) PMID:22450363
- dpt: (Larval:Days 21-29, RNA in situ) PMID:23266816; (Adult, RT-PCR) PMID:23266816
- dre-mir-129-2: (Hatching:Long-pec, RNA in situ) PMID:22684256
- dre-mir-23b: (Pharyngula:Prim-15, RNA in situ) PMID:27471470; (Hatching:Long-pec, RNA in situ) PMID:27471470
- dre-mir-26b: (Adult, RT-PCR) PMID:22215807
- dre-mir-731 (microRNA 731): (Hatching:Long-pec, RNA in situ) PMID:26265472
- dscama: (Larval:Protruding-mouth, RNA in situ) PMID:15708557
- dscc1: (Pharyngula:Prim-25, RNA in situ); (Pharyngula:Prim-15, RNA in situ)
- dtx1: (Hatching:Long-pec, RNA in situ) PMID:26714454; (Pharyngula:Prim-5, RNA in situ) PMID:26714454; 1 more
- duox: (Pharyngula:Prim-5, RNA in situ) PMID:26662995; (Hatching:Long-pec, RNA in situ) PMID:26662995; 1 more
- dusp1: (Pharyngula:Prim-15, RNA in situ); (Pharyngula:Prim-25, RNA in situ)
- dusp6: (Adult, RT-PCR) PMID:29544468
- dusp8a: (Pharyngula:High-pec, RNA in situ); (Hatching:Long-pec, RNA in situ)
- dyrk1aa: (Larval:Day 5, RNA in situ) PMID:34090874
- dyrk1ab: (Larval:Day 5, RNA in situ) PMID:34090874
- dysf: (Adult, RT-PCR) PMID:21893049
- e2f7: (Hatching:Long-pec, RNA in situ) PMID:22903062
- e2f8: (Hatching:Long-pec, RNA in situ) PMID:22903062
- eed: (Adult, RT-PCR) PMID:29985950; (Adult, RT-PCR) PMID:34831364
- eef1a1l1: (Adult, RT-PCR) PMID:17492136; (Adult, RT-PCR) PMID:21281742; 3 more
- efna3b: (Pharyngula:Prim-15, RNA in situ); (Pharyngula:Prim-25, RNA in situ); 1 more
- efna5a: (Pharyngula:Prim-5, RNA in situ) PMID:19500562
- efnb2a: (Pharyngula:Prim-5, RNA in situ) PMID:32555736
- eftud2: (Larval:Protruding-mouth, RT-PCR) PMID:26118977; (Hatching:Long-pec, RNA in situ) PMID:27899647; 3 more
- egln1a: (Adult, RT-PCR) PMID:38492922
- egln1b: (Adult, RT-PCR) PMID:38492922
- ehd1a: (Adult, RT-PCR) PMID:35149593; (Larval:Protruding-mouth, RNA in situ) PMID:25686250; 1 more
- ehd1b: (Larval:Protruding-mouth, RNA in situ) PMID:25686250; (Hatching:Long-pec, RNA in situ) PMID:25686250; 1 more
- ehd3 (EH domain containing 3): (Hatching:Long-pec, RNA in situ) PMID:25686250; (Adult, RT-PCR) PMID:35149593; 1 more
- ehmt2: (Pharyngula:Prim-5, RNA in situ) PMID:19946145; (Larval:Protruding-mouth, RNA in situ) PMID:19946145; 1 more
- eif2ak2 (eukaryotic translation initiation factor 2-alpha kinase 2): (Adult, RT-PCR) PMID:18312693
- eif2b1 (eukaryotic translation initiation factor 2B subunit alpha): (Pharyngula:Prim-5, RNA in situ) PMID:33300869; (Larval:Protruding-mouth, RNA in situ) PMID:33300869
- eif2b2: (Pharyngula:Prim-5, RNA in situ) PMID:33300869; (Larval:Protruding-mouth, RNA in situ) PMID:33300869
- eif2b3 (eukaryotic translation initiation factor 2B subunit gamma): (Pharyngula:Prim-5, RNA in situ) PMID:33300869; (Pharyngula:Prim-25, RNA in situ); 3 more
- eif2b4: (Pharyngula:Prim-5, RNA in situ) PMID:33300869; (Larval:Protruding-mouth, RNA in situ) PMID:33300869
- eif2b5: (Pharyngula:Prim-5, RNA in situ) PMID:33300869; (Larval:Protruding-mouth, RNA in situ) PMID:33300869
- eif3ea: (Larval:Day 4, immunohistochemistry) PMID:17895999
- eif3ha: (Hatching:Long-pec, RNA in situ) PMID:20503360; (Pharyngula:Prim-5, RNA in situ) PMID:20503360; 3 more
- eif3hb: (Adult, RT-PCR) PMID:20503360
- eif3i: (Larval:Protruding-mouth, RNA in situ); (Pharyngula:Prim-25, RNA in situ)
- eif3ja: (Pharyngula:Prim-25, RNA in situ); (Pharyngula:Prim-15, RNA in situ); 2 more
- eif4a2: (Pharyngula:Prim-15, RNA in situ); (Pharyngula:Prim-25, RNA in situ)
- eif4ebp3l: (Hatching:Long-pec, RNA in situ) PMID:24143132
- eif4g1b: (Hatching:Long-pec, RNA in situ); (Pharyngula:Prim-25, RNA in situ)
- eif6 (eukaryotic translation initiation factor 6): (Hatching:Long-pec, RNA in situ); (Pharyngula:Prim-15, RNA in situ); 2 more
- elf3 (E74 like ETS transcription factor 3): (Larval:Protruding-mouth, RT-PCR) PMID:33570754; (Pharyngula:Prim-5, RNA in situ) PMID:36383615; 1 more
- elmo1 (engulfment and cell motility 1 (ced-12 homolog, C. elegans)): (Pharyngula:Prim-25, RNA in situ); (Hatching:Long-pec, RNA in situ)
- elovl2: (Larval:Protruding-mouth, RNA in situ) PMID:33276584; (Adult, RT-PCR) PMID:19615462; 1 more
- elovl4a: (Adult, RT-PCR) PMID:20601113
- elovl4b: (Adult, RT-PCR) PMID:20601113
- elovl5: (Adult, RT-PCR) PMID:19615462
- emc3: (Larval:Day 5, western) PMID:15716502
- eml1: (Larval:Day 6, western) PMID:24198367
- enosf1: (Pharyngula:Prim-5, RNA in situ) PMID:21943404
- enpp2: (Adult, RT-PCR) PMID:30629186
- enpp2l: (Adult, RT-PCR) PMID:30629186
- eomesa: (Pharyngula:Prim-25, RNA in situ) PMID:11118891; (Hatching:Long-pec, RNA in situ) PMID:18181142
- epas1a: (Adult, RT-PCR) PMID:24613281
- epas1b: (Adult, RT-PCR) PMID:24613281
- epb41l5: (Pharyngula:Prim-15, immunohistochemistry) PMID:17092952; (Pharyngula:Prim-15, RNA in situ) PMID:17092952; 1 more
- epha4b: (Pharyngula:Prim-5, RNA in situ) PMID:19500562
- ephb3a: (Pharyngula:Prim-25, RNA in situ); (Pharyngula:Prim-15, RNA in situ); 1 more
- epoa: (Adult, RT-PCR) PMID:17706649
- eps8a: (Pharyngula:High-pec, RNA in situ); (Hatching:Long-pec, RNA in situ)
- erbb3b: (Juvenile:Days 30-44, RT-PCR) PMID:35372349
- esf1: (Hatching:Long-pec, RNA in situ) PMID:30073783; (Pharyngula:Prim-15, RNA in situ) PMID:30073783
- esr1: (Adult, RT-PCR) PMID:12021076
- esr2a: (Pharyngula:Prim-5, RNA in situ) PMID:21199655; (Adult, RT-PCR) PMID:12021076
- esr2b: (Adult, RT-PCR) PMID:12021076
- etfa (electron transfer flavoprotein subunit alpha): (Pharyngula:Prim-25, RNA in situ); (Pharyngula:Prim-15, RNA in situ)
- etv4: (Pharyngula:Prim-5, RNA in situ) PMID:19500562; (Hatching:Long-pec, RNA in situ) PMID:21184241
- etv5a: (Pharyngula:High-pec, RNA in situ); (Hatching:Long-pec, RNA in situ)
- etv5b: (Pharyngula:Prim-5, RNA in situ) PMID:19500562
- exorh: (Adult, expression assay) PMID:26450929
- exosc3: (Hatching:Long-pec, RNA in situ) PMID:22544365; (Larval:Protruding-mouth, RNA in situ) PMID:22544365; 1 more
- eys: (Adult, RT-PCR) PMID:31120796; (Adult, RT-PCR) PMID:33251495
- ezh1: (Adult, RT-PCR) PMID:29985950
- ezh2: (Larval:Protruding-mouth, RNA in situ) PMID:30677064; (Larval:Protruding-mouth, RNA in situ) PMID:28887218; 5 more
- ezrb: (Larval:Protruding-mouth, RNA in situ) PMID:27401686
- fabp10a: (Adult, RT-PCR) PMID:24299108
- fabp10b: (Adult, RT-PCR) PMID:24299108; (Adult, RT-PCR) PMID:19843178
- fabp1b.2 (fatty acid binding protein 1b, liver, tandem duplicate 2): (Adult, RT-PCR) PMID:19953126
- fabp3: (Hatching:Long-pec, RNA in situ); (Pharyngula:High-pec, RNA in situ)
- fabp4a: (Adult, RT-PCR) PMID:22520026
- fabp4b: (Pharyngula:Prim-15, RNA in situ) PMID:25476803; (Adult, RT-PCR) PMID:22520026; 1 more
- fabp7a: (Larval:Day 5, RNA in situ); (Larval:Day 5, RNA in situ) PMID:21061380; 10 more
- fabp7b: (Adult, RT-PCR) PMID:24299108
- fads2: (Adult, RT-PCR) PMID:19615462
- fam222aa: (Hatching:Long-pec, RNA in situ); (Pharyngula:High-pec, RNA in situ)
- fam49al: (Pharyngula:Prim-5, RNA in situ) PMID:27827822; (Hatching:Long-pec, RNA in situ) PMID:27827822; 2 more
- fam50a: (Pharyngula:Prim-25, RNA in situ) PMID:32703943; (Hatching:Long-pec, RNA in situ) PMID:32703943; 2 more
- fam76b: (Adult, RT-PCR) PMID:37838209
- fanca (FA complementation group A): (Larval:Protruding-mouth, RNA in situ) PMID:19101574; (Hatching:Long-pec, RNA in situ) PMID:19101574; 1 more
- fancb: (Hatching:Long-pec, RNA in situ) PMID:19101574; (Larval:Protruding-mouth, RNA in situ) PMID:19101574
- fancc: (Hatching:Long-pec, RNA in situ) PMID:19101574; (Pharyngula:Prim-5, RNA in situ) PMID:19101574
- fancd2: (Hatching:Long-pec, RNA in situ) PMID:19101574; (Pharyngula:Prim-5, RNA in situ) PMID:19101574
- fancl: (Hatching:Long-pec, RNA in situ) PMID:19101574; (Pharyngula:Prim-5, RNA in situ) PMID:19101574
- fancm: (Larval:Protruding-mouth, RNA in situ) PMID:19101574; (Hatching:Long-pec, RNA in situ) PMID:19101574
- fas: (Adult, RT-PCR) PMID:25071022
- faslg: (Adult, RT-PCR) PMID:25071022
- fbn1: (Adult, RT-PCR) PMID:42025244; (Adult, RT-PCR) PMID:35285860
- fbrs: (Hatching:Long-pec, RNA in situ) PMID:28626003; (Pharyngula:Prim-5, RNA in situ) PMID:28626003
- fbxo9: (Pharyngula:High-pec, RNA in situ); (Pharyngula:Prim-25, RNA in situ); 2 more
- fgf19 (fibroblast growth factor 19): (Pharyngula:Prim-15, RNA in situ) PMID:17000708
- fgf1b: (Larval:Protruding-mouth, RT-PCR) PMID:40114969
- fgf2: (Pharyngula:Prim-5, RNA in situ) PMID:20396962
- fgf8a: (Hatching:Long-pec, RNA in situ); (Pharyngula:Prim-15, RNA in situ); 3 more
- fgfbp1a: (Hatching:Long-pec, RNA in situ) PMID:20396962; (Pharyngula:Prim-5, RNA in situ) PMID:20396962
- fgfbp1b: (Pharyngula:Prim-5, RNA in situ) PMID:29551495
- fgfr4: (Pharyngula:Prim-15, RNA in situ) PMID:17000708
- fh: (Hatching:Long-pec, RNA in situ); (Pharyngula:Prim-25, RNA in situ); 2 more
- fhl1a: (Pharyngula:Prim-25, RNA in situ); (Pharyngula:Prim-15, RNA in situ)
- fign: (Hatching:Long-pec, RNA in situ) PMID:33069857; (Pharyngula:Prim-5, RNA in situ) PMID:33069857; 1 more
- fignl1: (Pharyngula:Prim-25, RNA in situ) PMID:33069857; (Pharyngula:Prim-25, RNA in situ) PMID:29535193; 2 more
- fignl2: (Pharyngula:Prim-25, RNA in situ) PMID:33069857; (Pharyngula:Prim-5, RNA in situ) PMID:33069857
- fis1: (Larval:Day 5, RT-PCR) PMID:36428971; (Larval:Day 6, RT-PCR) PMID:36428971; 2 more
- fkbp3: (Pharyngula:Prim-15, RNA in situ); (Pharyngula:Prim-25, RNA in situ)
- flrt2: (Hatching:Long-pec, RNA in situ) PMID:37259881; (Larval:Protruding-mouth, RNA in situ) PMID:37259881; 1 more
- fmnl1a: (Pharyngula:Prim-5, RNA in situ) PMID:23072729
- fmnl1b: (Pharyngula:Prim-5, RNA in situ) PMID:23072729
- fmnl2a: (Pharyngula:Prim-5, RNA in situ) PMID:23072729
- fmnl2b: (Pharyngula:Prim-5, RNA in situ) PMID:23072729
- folr: (Juvenile:Days 30-44, RT-PCR) PMID:38324257
- fosaa: (Pharyngula:Prim-5, RNA in situ) PMID:36077499
- fosab (Fos proto-oncogene, AP-1 transcription factor subunit b): (Hatching:Long-pec, RNA in situ) PMID:37664458; (Adult, cDNA clone) PMID:16379021; 1 more
- fosb: (Pharyngula:Prim-5, RNA in situ) PMID:36077499
- fosl1a: (Hatching:Long-pec, RNA in situ) PMID:36077499
- fosl2: (Hatching:Long-pec, RNA in situ) PMID:36077499; (Larval:Day 4, RNA in situ) PMID:36077499; 1 more
- foxc1a: (Pharyngula:Prim-5, RNA in situ) PMID:29162723; (Hatching:Long-pec, RNA in situ) PMID:29162723; 5 more
- foxc1b: (Adult, RT-PCR) PMID:15533792; (Hatching:Long-pec, RT-PCR) PMID:32720677; 1 more
- foxd1: (Pharyngula:Prim-5, RNA in situ) PMID:29522511
- foxe1: (Adult, RT-PCR) PMID:19488987; (Larval:Day 4, immunohistochemistry) PMID:36994096
- foxg1a: (Pharyngula:Prim-5, RNA in situ) PMID:38378191; (Pharyngula:Prim-5, RNA in situ) PMID:29522511; 2 more
- foxh1: (Hatching:Pec-fin, RNA in situ) PMID:23892003
- foxl1: (Adult, RT-PCR) PMID:16980626
- foxn4: (Hatching:Long-pec, RNA in situ) PMID:23737474; (Larval:Protruding-mouth, RNA in situ) PMID:12351184
- foxo1b: (Hatching:Long-pec, RNA in situ) PMID:17993506
- foxo3a: (Adult, RT-PCR) PMID:20674670
- foxo3b: (Pharyngula:Prim-5, RNA in situ) PMID:21915332
- foxo4: (Adult, RT-PCR) PMID:37240290; (Pharyngula:Prim-5, RNA in situ) PMID:28154937
- foxo6a: (Pharyngula:Prim-5, RNA in situ) PMID:28154937
- foxo6b: (Pharyngula:Prim-5, RNA in situ) PMID:28154937
- foxp3a: (Adult, RT-PCR) PMID:33309050
- foxq2: (Adult, RT-PCR) PMID:34613771; (Larval:Day 5, RT-PCR) PMID:34613771; 1 more
- fpgs: (Juvenile:Days 30-44, RT-PCR) PMID:38324257
- frem3: (Larval:Day 4, RNA in situ) PMID:19007914; (Larval:Protruding-mouth, RNA in situ) PMID:19007914
- fscn2a: (Larval:Day 4, RNA in situ) PMID:21625653
- fscn2b: (Larval:Day 4, RNA in situ) PMID:21625653
- fsta: (Hatching:Long-pec, RNA in situ) PMID:31492028; (Hatching:Pec-fin, RNA in situ) PMID:31492028; 1 more
- fth1a: (Adult, cDNA clone) PMID:16379021
- ftr01: (Adult, RT-PCR) PMID:30989427
- ftr36: (Adult, RT-PCR) PMID:30366094
- ftr42: (Adult, RT-PCR) PMID:30989427
- ftr58: (Adult, RT-PCR) PMID:30989427
- ftr82: (Pharyngula:Prim-15, RNA in situ) PMID:28098794; (Pharyngula:Prim-5, RNA in situ) PMID:28098794
- fundc1: (Adult, RT-PCR) PMID:31827208
- furina: (Adult, RT-PCR) PMID:24178295
- furinb: (Adult, RT-PCR) PMID:24178295
- fus: (Pharyngula:Prim-5, RNA in situ) PMID:21829392
- fzd5: (Pharyngula:Prim-15, RNA in situ) PMID:23349976
- gaa: (Adult, RT-PCR) PMID:28045567
- gabarapa: (Adult, RT-PCR) PMID:27453477
- gabarapb: (Adult, RT-PCR) PMID:27453477
- gabbr1a: (Adult, RT-PCR) PMID:27453477
- gabbr1b: (Adult, RT-PCR) PMID:27453477
- gabbr2: (Adult, RT-PCR) PMID:27453477
- gabra1: (Adult, RT-PCR) PMID:27453477; (Larval:Day 5, RNA in situ) PMID:33737538
- gabra2a: (Larval:Day 5, RNA in situ) PMID:33737538; (Adult, RT-PCR) PMID:27453477
- gabra3: (Adult, RT-PCR) PMID:27453477
- gabra4: (Adult, RT-PCR) PMID:27453477; (Larval:Day 5, RNA in situ) PMID:33737538
- gabra6a: (Adult, RT-PCR) PMID:27453477
- gabra6b: (Adult, RT-PCR) PMID:27453477; (Larval:Day 5, RNA in situ) PMID:33737538
- gabrb1 (gamma-aminobutyric acid type A receptor subunit beta1): (Adult, RT-PCR) PMID:27453477; (Larval:Day 5, RNA in situ) PMID:33737538
- gabrb2a: (Larval:Day 5, RNA in situ) PMID:33737538; (Adult, RT-PCR) PMID:27453477
- gabrb3: (Adult, RT-PCR) PMID:27453477; (Larval:Day 5, RNA in situ) PMID:33737538
- gabrb4: (Larval:Day 5, RNA in situ) PMID:33737538; (Adult, RT-PCR) PMID:27453477
- gabrd: (Adult, RT-PCR) PMID:27453477; (Larval:Day 5, RNA in situ) PMID:33737538
- gabrg1: (Larval:Day 5, RNA in situ) PMID:33737538
- gabrg2: (Larval:Day 5, RNA in situ) PMID:33737538; (Adult, RT-PCR) PMID:27453477
